Relations of Homo sapiens SPATA22 in curated interaction databases, through Pathway Commons

SPATA22 interacts with ACTA2 (IntAct/BioGRID) [PMID 28514442, 33961781]; ACTBL2 (IntAct/BioGRID) [PMID 28514442, 33961781]; ATXN10 (IntAct) [PMID 32814053]; BLK (BioGRID) [PMID 33961781]; DES (IntAct/BioGRID) [PMID 28514442, 33961781]; DNAJB6 (IntAct) [PMID 32814053]; DR1 (IntAct) [PMID 32814053]; ECT2 (BioGRID) [PMID 22990118]; FAM107A (BioGRID) [PMID 28604741]; FUS (IntAct) [PMID 32814053]; GFAP (IntAct) [PMID 32814053]; GOLGA2 (IntAct/BioGRID) [PMID 25416956]; GTF2B (IntAct) [PMID 32814053]; GTF3C3 (IntAct) [PMID 32814053]; HSF2BP (IntAct/BioGRID) [PMID 32296183]; HTT (IntAct) [PMID 32814053]; JPH3 (IntAct) [PMID 32814053]; KDM1A (IntAct/BioGRID) [PMID 23455924]; LRRK2 (IntAct) [PMID 32814053]; NDUFV2 (IntAct) [PMID 32814053]; NF2 (IntAct) [PMID 32814053]; PRMT6 (IntAct/BioGRID) [PMID 23455924]; SNCA (IntAct) [PMID 32814053]; SOD1 (IntAct) [PMID 32814053]; SPTLC1 (IntAct) [PMID 32814053].
SPATA22 interacts with TARDBP (IntAct) [PMID 32814053]; TRAPPC2L (IntAct) [PMID 21827752]; VHL (BioGRID) [PMID 35205757].